Gene list: EXOSC1
Species: Homo sapiens
Database: Enrichr library BioPlex 2017
Set type: proteins that physically interact with the named protein or belong to its complex
Resource: http://bioplex.hms.harvard.edu/

Genes (18):
C1D, DIS3L, EXOSC6, EXOSC8, EXOSC3, EXOSC4, EXOSC10, HBS1L, BTBD9, EXOSC5, EXOSC9, KCTD10, PTAR1, EXOSC2, RBM7, EXOSC7, MPHOSPH6, ZCCHC8
